# cbp-1 (Protein cbp-1)

Organism: Caenorhabditis elegans
Source: TransmiR v3, ChIP-seq

Level 1: binding at a predicted promoter (38):
- cel-mir-243
- cel-mir-4929
- cel-mir-1
- cel-mir-1824
- cel-mir-58a
- cel-mir-230
- cel-mir-51
- cel-mir-37
- cel-mir-253
- cel-mir-41
- cel-mir-246
- cel-mir-53
- cel-mir-35
- cel-mir-1830
- cel-mir-1828
- cel-mir-356a
- cel-mir-4938
- cel-mir-5550
- cel-mir-1832a
- cel-mir-1829b
- cel-mir-8205
- cel-mir-8201
- cel-mir-60
- cel-mir-239a
- cel-mir-5595
- cel-mir-52
- cel-mir-75
- cel-mir-40
- cel-mir-36
- cel-mir-2216
- cel-mir-392
- cel-mir-4920
- cel-mir-354
- cel-mir-39
- cel-mir-8186-1
- cel-mir-38
- cel-mir-5549
- cel-mir-249

Level 2: binding at a promoter supported by high-throughput data (11):
cel-mir-2215, cel-mir-229, cel-mir-54, cel-mir-55, cel-mir-56, cel-mir-64, cel-mir-65, cel-mir-66, cel-mir-73, cel-mir-74, cel-mir-8186-2
